GOBP_NEGATIVE_REGULATION_OF_BEHAVIOR
Homo sapiens, MSigDB 2026.2.Hs, GO biological process

negative regulation of behavior

Exact source: GO:0048521

Members (17):
- UCN (urocortin)
- CARTPT (CART prepropeptide)
- DRD2 (dopamine receptor D2)
- GHRL (ghrelin and obestatin prepropeptide)
- MC4R (melanocortin 4 receptor)
- ADORA1 (adenosine A1 receptor)
- CRH (corticotropin releasing hormone)
- DRD1 (dopamine receptor D1)
- PYY (peptide YY)
- GHSR (growth hormone secretagogue receptor)
- INS (insulin)
- RETN (resistin)
- NPSR1 (neuropeptide S receptor 1)
- PTGER1 (prostaglandin E receptor 1)
- NMU (neuromedin U)
- NAPEPLD (N-acyl phosphatidylethanolamine phospholipase D)
- NPY2R (neuropeptide Y receptor Y2)
